GO term: release from viral latency
Species: Gallus gallus
Database: Gene Ontology annotations
Description: The process by which a virus begins to replicate following a latency replication decision (switch).
Identifier: GO:0019046
Parent terms: is a viral process; part of latent virus replication
Aspect: biological process
Evidence codes: IEA electronic annotation

Genes annotated directly (1):
- JUN (Jun proto-oncogene, AP-1 transcription factor subunit): involved in, IEA
